# CCR4-NOT core complex

Organism: Macaca mulatta
Source: Gene Ontology annotations
Aspect: cellular component
Evidence codes: IBA biological aspect of ancestor; IEA electronic annotation

The core of the CCR4-NOT complex. In Saccharomyces the CCR4-NOT core complex comprises Ccr4p, Caf1p, Caf40p, Caf130p, Not1p, Not2p, Not3p, Not4p, and Not5p.

Genes annotated directly (5):
- CNOT1 (CCR4-NOT transcription complex subunit 1): part of, IBA; IEA
- CNOT2 (CCR4-NOT transcription complex subunit 2): part of, IBA; IEA
- CNOT3 (CCR4-NOT transcription complex subunit 3): part of, IBA; IEA
- CNOT7 (CCR4-NOT transcription complex subunit 7): part of, IBA
- CNOT8 (CCR4-NOT transcription complex subunit 8): part of, IBA

Identifier: GO:0030015
Parent terms: is a intracellular protein-containing complex; part of CCR4-NOT complex
